Organism: Xenopus tropicalis
Source: Alliance of Genome Resources disease annotations
Evidence codes: IEA electronic annotation

Associated genes (1):
- lhcgr (luteinizing hormone/choriogonadotropin receptor): implicated via orthology, IEA based on LHCGR (Hsa)

Disease: Leydig cell hypoplasia
A pseudohermaphroditism that has material basis in homozygous or compound heterozygous mutation in the LHCGR gene on chromosome 2p16.3.
Identifier: DOID:0112259
Synonyms: 46,XY Disorder of Sex Development Due To LH Defects; 46,XY disorder of sex development due to LH resistance or LHB deficiency; 46,XY disorder of sex development due to luteinizing hormone resistance or luteinizing hormone beta subunit deficiency; 46,XY DSD due to LH resistance or LHB deficiency; 46,XY DSD due to luteinizing hormone resistance or luteinizing hormone beta subunit deficiency; Leydig Cell Agenesis
Parent terms: is a autosomal recessive disease; is a pseudohermaphroditism; is a 46, XY Disorders of Sex Development
